# xenobiotic detoxification by transmembrane export across the plasma membrane

Organism: Aspergillus nidulans FGSC A4
Source: Gene Ontology annotations
Aspect: biological process
Evidence codes: IEA electronic annotation

A process that reduces or removes the toxicity of a xenobiotic by exporting it outside the cell.

Genes annotated directly (2):
- ANIA_00581 (MATE family efflux transporter): involved in, IEA
- ANIA_06870 (MATE family efflux transporter): involved in, IEA

Identifier: GO:1990961
Parent terms: is a xenobiotic export from cell; is a export across plasma membrane; part of detoxification
